Primary sclerosing cholangitis ORPHA:171
Homo sapiens, Enrichr library Orphanet Augmented 2021

Set type: genes associated with a disease
Resource: http://www.orphadata.org/

Genes (103):
A2M, ADA2, ADCY4, AHSA2P, ALDH2, AMT, AMY2B, AP000347, ASGR2, ATG16L2, C1QA, C1QB, C1QC, C2, C4A, CAPN3, CD163, CD4, CD74, CD93, CDHR5, CELF6, CIITA, CLEC10A, CSAD,
CSF1R, CSF2RB, CYP2D6, DNAH1, FCGRT, FES, FGD2, FGL2, FOLR2, FTOP1, GPR35, GSDMB, GSTM2, H6PD, HAAO, HDAC6, IFFO1, IL3RA, IRF8, ITGAX, ITIH4, LENG8, LGALS9, LILRB1, LILRB2,
LILRB4, LILRB5, LMBR1L, LYZ, MAN2C1, MAPK8IP3, MICAL1, MPEG1, MS4A6A, MST1, MTHFR, MYO15B, N4BP2L1, NAIP, NAPSB, NCKAP1L, NEIL1, NR1I2, OXER1, PDE1B, PECAM1, PHYKPL, PNPLA7, RASA4, RASA4B,
RASSF4, RBM5, RENBP, RNASE6, RSRP1, SEC31B, SH3BP2, SIDT2, SIGLEC1, SIGLEC10, SLC5A9, SLC7A7, SLCO2B1, SPI1, STAB1, STAT2, SZT2, TCF4, TMEM150B, TMEM176A, TMEM176B, TNFRSF14, TSPOAP1, TTLL3, TUBGCP6,
UBA7, WDFY4, XPNPEP2
